Organism: Canis lupus familiaris
Source: Gene Ontology annotations
Aspect: biological process
Evidence codes: IEA electronic annotation

Genes annotated directly (2):
- PKD2 (polycystin 2, transient receptor potential cation channel): involved in, IEA
- PLEC (plectin): involved in, IEA

GO term: cellular response to hydrostatic pressure
Any process that results in a change in state or activity of a cell (in terms of movement, secretion, enzyme production, gene expression, etc.) as a result of a hydrostatic pressure stimulus. Hydrostatic pressure is the force acting on an object in a system where the fluid is at rest (as opposed to moving). The weight of the fluid above the object creates pressure on it.
Identifier: GO:0071464
Synonyms: cellular response to static fluid pressure
Parent terms: is a response to hydrostatic pressure; is a cellular response to chemical stress; is a cellular response to water stimulus
